GO term: ABC-type phytochelatin transporter activity
Species: Candida dubliniensis CD36
Database: Gene Ontology annotations
Description: Enables the directed movement of a phytochelatin from one side of a membrane to the other. Phytochelatins are a group of peptides that bind metals (Cd, Zn, Cu, Pb, Hg) in thiolate coordination complexes.
Identifier: GO:0044604
Synonyms: ABC-type phytochelatin transmembrane transporter activity
Parent terms: is a ABC-type transporter activity
Aspect: molecular function
Evidence codes: IEA electronic annotation

Genes annotated directly (1):
- YCF1 (ATP-binding cassette glutathione S-conjugate transporter): enables, IEA
